Organism: Homo sapiens
Source: Enrichr library Azimuth Cell Types 2021
Set type: marker genes of a cell type
Resource: https://azimuth.hubmapconsortium.org/

Genes (17):
- GPR183 (G protein-coupled receptor 183)
- IL2RB (interleukin 2 receptor subunit beta)
- PPP1R9A (protein phosphatase 1 regulatory subunit 9A)
- TPT1 (tumor protein, translationally-controlled 1)
- SELL (selectin L)
- KLRF1 (killer cell lectin like receptor F1)
- SPTSSB (serine palmitoyltransferase small subunit B)
- NCAM1 (neural cell adhesion molecule 1)
- FCER1G (Fc epsilon receptor Ig)
- XCL1 (X-C motif chemokine ligand 1)
- CD44 (CD44 molecule (IN blood group))
- TNFRSF11A (TNF receptor superfamily member 11a)
- KLRC1 (killer cell lectin like receptor C1)
- XCL2 (X-C motif chemokine ligand 2)
- GZMK (granzyme K)
- SPINK2 (serine peptidase inhibitor Kazal type 2)
- TRDC (T cell receptor delta constant)

Set: CD56-bright Natural Killer CL0000938
